Organism: Gallus gallus
Source: Gene Ontology annotations
Aspect: biological process
Evidence codes: IBA biological aspect of ancestor; IEA electronic annotation

Genes annotated directly (2):
- AGTR1 (angiotensin II receptor type 1): involved in, IBA; IEA
- AGT (angiotensinogen): involved in, IBA; IEA

Genes annotated directly: involved in, IEA (6):
- AGTR2 (angiotensin II receptor type 2)
- AGTRAP (angiotensin II receptor associated protein)
- AHCYL1 (adenosylhomocysteinase like 1)
- CAV1 (caveolin 1)
- PLA2G5 (phospholipase A2 group V)
- SRC (SRC proto-oncogene, non-receptor tyrosine kinase)

Further genes annotated to more specific terms (2):
ACTN2, E1BVU0

GO term: angiotensin-activated signaling pathway
A G protein-coupled receptor signaling pathway initiated by angiotensin II binding to its receptor on the surface of a target cell, and ending with the regulation of a downstream cellular process, e.g. transcription.
Identifier: GO:0038166
Synonyms: angiotensin II-mediated signaling pathway; angiotensin receptor signaling pathway
Parent terms: is a G protein-coupled receptor signaling pathway; part of cellular response to angiotensin
Child terms with annotated genes: phospholipase C-activating angiotensin-activated signaling pathway (3)
